Gene set: PMC6270946 F3a
Species: Homo sapiens
Database: Enrichr library PFOCR Pathways 2023
Study: PMC6270946
Set type: genes read from a pathway figure of a published paper
Resource: https://pfocr.wikipathways.org/

Genes (9):
- ATF4 (activating transcription factor 4)
- ATF6 (activating transcription factor 6)
- GRP (gastrin releasing peptide)
- OS9 (OS9 endoplasmic reticulum lectin)
- RBX1 (ring-box 1)
- RBX1-PS
- SVIP (small VCP interacting protein)
- TRAF2 (TNF receptor associated factor 2)
- UBR2 (ubiquitin protein ligase E3 component n-recognin 2)
